Organism: Xenopus tropicalis
Source: Alliance of Genome Resources disease annotations
Evidence codes: IEA electronic annotation

Associated genes (84):
- comt.2 (catechol-O-methyltransferase gene 2): implicated via orthology, IEA based on COMT (Hsa)
- cartpt (CART prepropeptide): marker via orthology, IEA based on Cartpt (Rno)
- ptger3 (prostaglandin E receptor 3): implicated via orthology, IEA based on Ptger3 (Rno)
- calm2 (calmodulin 2 (phosphorylase kinase, delta)): implicated via orthology, IEA based on Calm1 (Rno), Calm2 (Rno), Calm3 (Rno)
- grin2b (glutamate receptor, ionotropic, N-methyl D-aspartate 2B): marker via orthology, IEA based on Grin2b (Rno)
- gdnf (glial cell derived neurotrophic factor): marker via orthology, IEA based on Gdnf (Rno)
- tph2 (tryptophan hydroxylase 2): implicated via orthology, IEA based on TPH2 (Hsa)
- slc6a1 (solute carrier family 6 (neurotransmitter transporter), member 1): marker via orthology, IEA based on Slc6a1 (Rno)
- htr1a (5-hydroxytryptamine (serotonin) receptor 1A, G protein-coupled): implicated via orthology, IEA based on HTR1A (Hsa)
- ppp1r1b (protein phosphatase 1 regulatory inhibitor subunit 1B): implicated via orthology, IEA based on Ppp1r1b (Rno)
- grin2d (glutamate receptor, ionotropic, N-methyl D-aspartate 2D): marker via orthology, IEA based on Grin2d (Rno)
- grin1 (glutamate ionotropic receptor NMDA type subunit 1): marker via orthology, IEA based on Grin1 (Rno)
- ago2 (argonaute 2, RISC catalytic component): marker via orthology, IEA based on Ago2 (Rno)
- cck (cholecystokinin): implicated via orthology, IEA based on CCK (Hsa)
- pdyn (prodynorphin): marker via orthology, IEA based on Pdyn (Rno)
- LOC100485927 (toll-like receptor 2 type-2): marker via orthology, IEA based on TLR2 (Hsa)
- tat (tyrosine aminotransferase): marker via orthology, IEA based on Tat (Rno)
- hsp90aa1 (heat shock protein 90kDa alpha family class A member 1): marker via orthology, IEA based on Hsp90aa1 (Rno)
- ntrk2 (neurotrophic receptor tyrosine kinase 2): marker via orthology, IEA based on Ntrk2 (Rno)
- kcnma1 (potassium calcium-activated channel subfamily M alpha 1): implicated via orthology, IEA based on slo (Dme)
- cry1 (cryptochrome circadian regulator 1): marker via orthology, IEA based on CRY1 (Hsa)
- slc1a2 (solute carrier family 1 member 2): implicated via orthology, IEA based on Slc1a2 (Rno)
- prkg2 (protein kinase cGMP-dependent 2): marker via orthology, IEA based on Prkg2 (Rno)
- per2 (period circadian regulator 2): marker via orthology, IEA based on PER2 (Hsa)
- crh (corticotropin releasing hormone): marker via orthology, IEA based on Crh (Rno)
- egr1 (early growth response 1): marker via orthology, IEA based on Egr1 (Rno)
- gad2 (glutamate decarboxylase 2): marker via orthology, IEA based on Gad2 (Rno)
- il6 (interleukin 6): marker via orthology, IEA based on Il6 (Rno)
- gucy1b1 (guanylate cyclase 1 soluble subunit beta 1): marker via orthology, IEA based on Gucy1b1 (Rno)
- gal.2 (galanin prepropeptide, gene 2): marker via orthology, IEA based on Gal (Rno)
- prl.2 (prolactin, gene 2): marker via orthology, IEA based on PRL (Hsa)
- trpv1 (transient receptor potential cation channel, subfamily V, member 1): implicated via orthology, IEA based on Trpv1 (Rno)
- mapk1 (mitogen-activated protein kinase 1): implicated via orthology, IEA based on Mapk1 (Rno)
- tdo2 (tryptophan 2,3-dioxygenase): marker via orthology, IEA based on Tdo2 (Rno)
- creb1 (cAMP responsive element binding protein 1): implicated via orthology, IEA based on Creb1 (Rno)
- pomc (proopiomelanocortin): marker via orthology, IEA based on POMC (Hsa), Pomc (Rno)
- grin3a (glutamate receptor, ionotropic, N-methyl-D-aspartate 3A): implicated via orthology, IEA based on Grin3a (Rno)
- ngf (nerve growth factor): implicated via orthology, IEA based on NGF (Hsa) | marker via orthology, IEA based on NGF (Hsa), Ngf (Rno)
- gabrg2 (gamma-aminobutyric acid (GABA) A receptor, gamma 2): marker via orthology, IEA based on Gabrg2 (Rno)
- pnoc (prepronociceptin): marker via orthology, IEA based on Pnoc (Rno) | implicated via orthology, IEA based on Pnoc (Rno)
- gad1 (glutamate decarboxylase 1): marker via orthology, IEA based on Gad1 (Rno) | implicated via orthology, IEA based on GAD1 (Hsa)
- fmr1 (fragile X messenger ribonucleoprotein 1): marker via orthology, IEA based on Fmr1 (Rno)
- gabra1 (gamma-aminobutyric acid (GABA) A receptor, alpha 1): marker via orthology, IEA based on Gabra1 (Rno)
- nr3c2 (nuclear receptor subfamily 3 group C member 2): implicated via orthology, IEA based on Nr3c2 (Rno)
- npy2r (neuropeptide Y receptor Y2): implicated via orthology, IEA based on NPY2R (Hsa)
- bdnf (brain-derived neurotrophic factor): marker via orthology, IEA based on Bdnf (Rno); IEA based on BDNF (Hsa)
- comt (catechol-O-methyltransferase): implicated via orthology, IEA based on COMT (Hsa)
- LOC100497196 (prolactin): marker via orthology, IEA based on PRL (Hsa)
- oprd1 (opioid receptor delta 1): implicated via orthology, IEA based on OPRD1 (Hsa), Oprd1 (Rno)
- crhbp (corticotropin releasing hormone binding protein): marker via orthology, IEA based on Crhbp (Rno)
- oprm1 (opioid receptor, mu 1): implicated via orthology, IEA based on OPRM1 (Hsa); IEA based on Oprm1 (Rno)
- fos (FBJ murine osteosarcoma viral oncogene homolog): marker via orthology, IEA based on Fos (Rno)
- htr2a (5-hydroxytryptamine (serotonin) receptor 2A, G protein-coupled): implicated via orthology, IEA based on HTR2A (Hsa), Htr2a (Rno) | marker via orthology, IEA based on Htr2a (Rno)
- avp (arginine vasopressin): marker via orthology, IEA based on Avp (Rno) | implicated via orthology, IEA based on AVP (Hsa)
- cry2 (cryptochrome circadian regulator 2): marker via orthology, IEA based on CRY2 (Hsa)
- nr3c1 (nuclear receptor subfamily 3 group C member 1): marker via orthology, IEA based on Nr3c1 (Rno) | implicated via orthology, IEA based on NR3C1 (Hsa), Nr3c1 (Rno)
- tnf (tumor necrosis factor): marker via orthology, IEA based on Tnf (Rno)
- clock (clock circadian regulator): marker via orthology, IEA based on CLOCK (Hsa)
- fosb (FBJ murine osteosarcoma viral oncogene homolog B): marker via orthology, IEA based on Fosb (Rno)
- dbi (diazepam binding inhibitor (GABA receptor modulator, acyl-CoA binding protein)): marker via orthology, IEA based on Dbi (Rno)
- prl (prolactin, gene 1): marker via orthology, IEA based on PRL (Hsa)
- LOC100135405 (uncharacterized LOC100135405): implicated via orthology, IEA based on COMT (Hsa)
- hcrt (hypocretin (orexin) neuropeptide precursor): marker via orthology, IEA based on HCRT (Hsa)
- tlr2 (toll like receptor 2): marker via orthology, IEA based on TLR2 (Hsa)
- per1 (period circadian regulator 1): marker via orthology, IEA based on PER1 (Hsa)
- th (tyrosine hydroxylase): marker via orthology, IEA based on Th (Rno)
- gria1 (glutamate receptor, ionotropic, AMPA 1): marker via orthology, IEA based on Gria1 (Rno) | implicated via orthology, IEA based on Gria1 (Rno)
- bmal1 (basic helix-loop-helix ARNT like 1): marker via orthology, IEA based on BMAL1 (Hsa)
- gfra1 (GDNF family receptor alpha 1): marker via orthology, IEA based on Gfra1 (Rno)
- drd1 (dopamine receptor D1): marker via orthology, IEA based on Drd1 (Rno)
- htr2c (5-hydroxytryptamine (serotonin) receptor 2C, G protein-coupled): marker via orthology, IEA based on Htr2c (Rno)
- LOC100498019 (prolactin): marker via orthology, IEA based on PRL (Hsa)
- gucy1a1 (guanylate cyclase 1 soluble subunit alpha 1): marker via orthology, IEA based on Gucy1a1 (Rno)
- crh.2 (corticotropin releasing hormone gene 2): marker via orthology, IEA based on Crh (Rno)
- kdm4c (lysine (K)-specific demethylase 4C): implicated via orthology, IEA based on KDM4C (Hsa)
- grin2c (glutamate receptor, ionotropic, N-methyl D-aspartate 2C): marker via orthology, IEA based on Grin2c (Rno)
- grin2a (glutamate receptor, ionotropic, N-methyl D-aspartate 2A): marker via orthology, IEA based on Grin2a (Rno)
- cnr1 (cannabinoid receptor 1 (brain)): implicated via orthology, IEA based on CNR1 (Hsa)
- camk4 (calcium/calmodulin-dependent protein kinase IV): marker via orthology, IEA based on Camk4 (Rno)
- oprk1 (opioid receptor kappa 1): implicated via orthology, IEA based on Oprk1 (Rno)
- arc (activity-regulated cytoskeleton-associated protein): marker via orthology, IEA based on Arc (Rno)
- calm1 (calmodulin 1 (phosphorylase kinase, delta)): implicated via orthology, IEA based on Calm1 (Rno), Calm2 (Rno), Calm3 (Rno)
- frx1l (FMR1 autosomal homolog 1): marker via orthology, IEA based on Fmr1 (Rno)
- drd4 (dopamine receptor D4): implicated via orthology, IEA based on DRD4 (Hsa)

Further genes annotated to more specific terms (8):
cyp2a6.10, cyp2a6.2, cyp2a6.4, cyp2a6.5, cyp2a6.6, cyp2a6.7, cyp2a6.8, cyp2a6.9

Disease: withdrawal disorder
A substance-related disorder that occurs upon the abrupt discontinuation/separation or a decrease in dosage of the intake of medications, recreational drugs, and alcohol.
Identifier: DOID:0060001
Synonyms: Drug Withdrawal Symptom; drug withdrawal symptoms; Substance Withdrawal Syndrome; Substance Withdrawal Syndromes; Withdrawal Symptom; withdrawal symptoms
Parent terms: is a substance-related disorder
Child terms with annotated genes: neonatal abstinence syndrome (14)
